Relations of Homo sapiens COQ7 in MSigDB transcription factor motif sets, through Pathway Commons

COQ7 has its expression controlled by ATP12A; CREB1.